Organism: Homo sapiens
Source: Enrichr library ENCODE Histone Modifications 2015
Set type: genes marked by a histone modification in a cell type, from ChIP-seq
Resource: http://genome.ucsc.edu/ENCODE/downloads.html

Genes (1999):
ABAT ABCA8 ABCD1 ABCD2 ABCG2 ABHD1 ABHD11 ABHD12B ABL2 ABTB1 ACACA ACAD10 ACAD9 ACADS ACOT12 ACOT8 ACOX1 ACP1 ACP2 ACTC1 ACVR2A ACY1 ADAM17 ADAM32 ADAM5
ADAMTS17 ADAT2 ADGB ADGRG6 ADISSP ADK ADORA2A-AS1 ADPRM ADRA1B ADSS1 AFDN-DT AFG2A AFG3L1P AFTPH AGBL4 AGFG2 AHCTF1 AHCY AHI1 AHI1-DT AIFM1 AIP AK9 AKAP11 AKAP5
AKAP7 AKIRIN2-AS1 AKR7A2 AKTIP ALAD ALDH1L1 ALDH3A2 ALDH5A1 ALDOC ALG2 ALG8 ALKAL1 ALKBH6 ALOX12 ALPK1 AMIGO1 AMN1 AMZ2 ANAPC1 ANKDD1A ANKFN1 ANKHD1 ANKHD1-EIF4EBP3 ANKIB1 ANKMY1
ANKRD16 ANKRD18B ANKRD18DP ANKRD20A5P ANKRD28 ANKRD29 ANKRD31 ANKRD34B ANKRD40 ANKRD53 ANKRD63 ANKS1B ANKS3 ANO5 ANTKMT ANXA4 AOX1 AP3M1 AP3S1 AP5B1 AP5M1 AP5Z1 APCDD1L APH1B APOM
AQP3 ARAP1 AREL1 ARFIP1 ARHGAP1 ARHGAP11A ARHGEF37 ARL15 ARL6 ARL6IP6 ARMC1 ARMC3 ARMC6 ARMC7 ARSA ARSK ARVCF ASB3 ASH2L ASPHD2 ASTE1 ATAD3A ATF6 ATG10 ATG2A
ATG2B ATG3 ATG9A ATM ATP11A ATP1A1-AS1 ATP23 ATP5ME ATRIP ATRNL1 AUNIP AUP1 AURKA AUTS2 B3GALT5-AS1 B3GNT9 B9D2 BABAM2 BAGE BAGE2 BAGE3 BAGE4 BAGE5 BAHD1 BCAN
BCAP31 BCAS3 BCDIN3D BCKDHA BCKDHB BCL2 BCL3 BCO2 BCRP2 BEAN1 BEND5 BHMT2 BIK BLM BLOC1S3 BMF BMP3 BMS1P4 BNIP3 BOLA3 BOLA3-DT BORA BPGM BPHL BRAP
BRCA1 BRF1 BRIX1 BSCL2 BSDC1 BTD BTN3A1 BUB1 C11ORF48 C14orf93 C16orf86 C17orf107 C19orf44 C1orf159 C1orf174 C1orf220 C1R C20orf96 C3orf62 C4orf36 C5orf22 C6orf52 C8orf33 C8orf48 C9orf78
CA11 CA5B CACHD1 CACNA1A CALB2 CAMK2G CAMK2N2 CAMK4 CAMKMT CAMSAP1 CAMTA2 CAND2 CAPG CAPN5 CAPS2 CARD8-AS1 CARMIL3 CASK CASP8AP2 CAT CATSPERE CBX8 CBY1 CC2D2A CCDC121
CCDC124 CCDC13 CCDC137 CCDC15 CCDC159 CCDC24 CCDC57 CCDC6 CCDC62 CCDC81 CCDC9 CCDC97 CCND1 CCS CCT7 CCZ1 CCZ1B CD24 CDC23 CDC26 CDCA5 CDH18 CDH9 CDK11A CDK11B
CDK19 CDK5R1 CDK5R2 CDKL2 CDKL5 CELSR2 CENPH CENPK CEP104 CEP131 CEP135 CEP162 CEP250 CEP290 CEP70 CEP72 CEP76 CEP83 CERK CETN3 CFAP119 CFAP144 CFAP161 CFAP20DC CFAP221
CFAP263 CFAP276 CFAP44 CFAP68 CFAP73 CFAP77 CFAP90 CFAP91 CFAP92 CFAP95 CFL1 CGN CHAC1 CHCHD1 CHCHD10 CHCHD5 CHFR CHMP1A CHMP4C CHRAC1 CHRNB4 CHST6 CIDEB CIMAP3 CIPC
CISH CITED1 CITED4 CKMT2 CLASP1 CLEC11A CLPSL2 CLPTM1L CLXN CLYBL CMC1 CMPK2 CMSS1 CMYA5 CNOT3 CNOT6L CNPY4 CNST CNTFR COA6 COA7 COCH COG1 COG8 COL21A1
COL27A1 COMMD10 COMMD3 COMMD3-BMI1 COMMD9 COPG1 COQ5 CORO2A COXFA4L3 CPA4 CPNE2 CPNE4 CPSF2 CPSF7 CPT1C CR1 CRABP2 CREB3L4 CREG1 CRELD2 CRIPT CROCC CRYGD CRYL1 CSTF1
CSTF2 CTDP1 CTNNBIP1 CTNS CTSF CTSH CTTNBP2NL CTU2 CUL9 CUTA CUTC CX3CL1 CXCL1 CXCL3 CYB561 CYB561A3 CYB561D2 CYB5A CYB5D2 CYB5R1 CYB5R2 CYP2J2 CYP2U1 CYRIA DAB1
DAPK3 DAW1 DBI DCAF11 DCAF17 DDIT4L DDN DDO DDX12P DDX23 DDX42 DDX51 DDX59 DDX60 DDX60L DEAF1 DEF8 DELE1 DEMA1 DEPDC5 DERL3 DESI1 DET1 DFFB DGCR6L
DGKE DHDH DHRS12 DHRS4L2 DHX29 DHX57 DIPK1A DIRAS2 DIRAS3 DLX1 DMAC2L DMGDH DMXL1 DNAAF11 DNAH12 DNAH6 DNAH7 DNAH8 DNAI3 DNAJA3 DNAJB2 DNAJC10 DNAJC19 DNAJC22 DNAJC28
DNMBP-AS1 DOCK2 DOCK8 DOLPP1 DPP7 DPY19L2 DPY19L3 DPY30 DRAM2 DRC1 DRC11 DROSHA DTX3L DUSP26 DUSP3 DYNC2I1 DYNLRB1 DYNLRB2 DYNLT5 DYRK3 E2F2 EBF2 ECD ECRG4 ECT2L
EEF1AKMT2 EEF1D EEIG2 EFCAB10 EFCAB12 EFCAB6 EFCAB7 EFHC2 EGF EGR4 EHHADH EID3 EIF1AD EIF4EBP3 EIF4ENIF1 ELAPOR1 ELMO2 ELP4 EMC4 EMC7 EMC8 EMCN EMID1 EMILIN3 EML5
ENDOV ENKD1 ENO4 ENPP4 ENTPD3-AS1 ENY2 EPB41L4A EPHB6 ERAL1 ERBB2 ERCC1 ERCC2 ERCC6 ERCC6L2-AS1 ERG28 ERICH3 ERICH6 ERICH6B ERLEC1 ERMAP ERMARD ERP29 ERP44 ERVK13-1 ESM1
ESR2 ESRRA ETS1 EXOC3 EXOC3-AS1 EXOC5 EXOSC1 EXOSC7 EXTL1 FAF2 FAM111B FAM114A2 FAM120A2P FAM149A FAM149B1 FAM161B FAM216A FAM222A FAM229B FAM24B FAM24B-CUZD1 FAM27C FAM3A FAM43B FAM47E-STBD1
FAM50B FAM66B FAM81A FAM86DP FAM86EP FANCD2 FBF1 FBXL6 FBXO2 FBXO38 FBXO47 FCF1 FCHO2 FCHSD1 FCRLA FCSK FDXR FER1L5 FES FGD6 FGF14-IT1 FGF18 FGFR1OP2 FHAD1 FHIP1B
FHIT FIBCD1 FIG4 FKBP10 FKBP15 FLJ35024 FLT3 FLT3LG FLYWCH2 FMC1 FMO4 FMO5 FN3K FOXL2 FOXL2NB FOXO4 FOXRED2 FRA10AC1 FREM2 FRMD4B FRMPD1 FRMPD4 FRRS1L FTCDNL1 FUZ
FZD4 FZD9 GAB1 GABPB1-IT1 GABRA3 GADL1 GAN GARIN5A GASK1A GATA3 GATAD2A GATC GATD3 GCOM1 GDF10 GDF7 GDPD4 GFM2 GFOD2 GFRA2 GGPS1 GGTA1P GID8 GINM1 GJB2
GJC3 GK GLB1L2 GLMP GLOD4 GLRA3 GLYCTK GM2A GMDS GMPPA GNA14 GNAO1 GNAZ GNG4 GNMT GNPTG GNS GON7 GOT1 GPAT3 GPATCH11 GPR162 GPR173 GPR3 GPR75
GPR75-ASB3 GPR83 GPRASP3 GPRC5B GPS1 GRHL1 GRIN3A GRWD1 GSEC GSTCD GSTM4 GSTO2 GTF2H2C GTF2H2C_2 GTF2H3 GTF3C2 GTPBP10 GUCY1A2 GUSBP4 GUSBP5 GYG2 GYS1 H2AC14 H2BC18 H2BC26
H2BC6 H2BC8 H4C3 HACL1 HAR1B HARS2 HAX1 HBP1 HCN3 HDAC11 HDAC3 HDAC4 HDAC5 HDAC9 HEATR6 HELQ HELZ HERC5 HES4 HEXA-AS1 HHEX HINT2 HIP1 HIP1R HIRA
HIRIP3 HLF HMG20B HMMR HMSD HOPX HORMAD2 HOXA4 HOXD1 HP1BP3 HPDL HSD17B11 HSD17B7P2 HSD3B7 HSD52 HSF1 HSPA6 HSPA7 HYAL3 HYDIN HYKK IDH3B IDH3G IDUA IFI27L2
IFI44L IFIT1 IFIT2 IFRD1 IFT172 IFT22 IFT27 IFT52 IFT56 IGF2BP3 IKZF1 IKZF5 IL11RA IL12A IL17D IL17RC IL1B IL4I1 IMPA2 IMPDH1 INAFM1 INAVA INKA1 INO80 INPP4B
INTS12 INTS14 INTS15 INTS4 IPO5 IQUB IRAK3 IRAK4 IRF6 IRGQ IRS4 ISG15 ISL1 ISL2 IST1 ITFG1 ITGA10 ITGB1BP1 ITPKA ITPR1 IZUMO1 JADE2 JAKMIP1 JAZF1-AS1 JOSD2
JPH1 KANK1 KANK4 KATNB1 KBTBD3 KBTBD4 KBTBD6 KBTBD7 KCNA4 KCNAB2 KCNB2 KCNC2 KCNE4 KCNF1 KCNIP4 KCNJ11 KCNJ6 KCNK6 KCNN4 KCNQ5 KCNS1 KCNV1 KCTD14 KCTD15 KCTD19
KCTD5 KCTD7 KDR KIAA0319 KIAA0825 KIF11 KIF9 KIFC2 KIRREL2 KLHDC3 KLHDC9 KLHL18 KLHL26 KLHL32 KLHL34 KNDC1 KPTN KRABD1 KRABD3 KRT10-AS1 KRT18 KRT222 KY LAGE3 LAMA3
LDHC LETM1 LGALS3BP LGI2 LGR5 LHFPL1 LHFPL3 LHFPL5 LIMA1 LIN28B LINC00028 LINC00114 LINC00161 LINC00473 LINC00670 LINC00954 LINC01530 LINC02872 LINC02913 LINS1 LMNTD1 LMO1 LNPEP LOC100128054 LOC100128071
LOC100128398 LOC100128822 LOC100129427 LOC100130522 LOC100130950 LOC100130987 LOC100131067 LOC100132526 LOC100132987 LOC100133957 LOC100134713 LOC100271722 LOC100287015 LOC100287482 LOC100288181 LOC100288846 LOC100289178 LOC100294362 LOC100499227 LOC100505648 LOC100505658 LOC100505666 LOC100505681 LOC100505702 LOC100505715
LOC100506385 LOC100506686 LOC100506930 LOC100506994 LOC100507055 LOC100507064 LOC100507462 LOC100507589 LOC144486 LOC145474 LOC147804 LOC148413 LOC154761 LOC158572 LOC254128 LOC255512 LOC283143 LOC283194 LOC283481 LOC284023 LOC284408 LOC284648 LOC284798 LOC285074 LOC286189
LOC286467 LOC338758 LOC339803 LOC375190 LOC375295 LOC389705 LOC391322 LOC392232 LOC399815 LOC400657 LOC400752 LOC401052 LOC401463 LOC439949 LOC439994 LOC440925 LOC441242 LOC442421 LOC494558 LOC642846 LOC643037 LOC643733 LOC643770 LOC643988 LOC645206
LOC646324 LOC646851 LOC647323 LOC648809 LOC648987 LOC728024 LOC728084 LOC728190 LOC728323 LOC728819 LOC729156 LOC729177 LOC729852 LOC730091 LOC730102 LOC91149 LOC92249 LOXL3 LPCAT3 LRAT LRFN2 LRGUK LRRC1 LRRC14 LRRC24
LRRC37A3 LRRC40 LRRC71 LRRK1 LRWD1 LSM7 LTBP1 LUZP2 LVRN LY6S-AS1 LYPD5 LYRM2 LYRM7 LYSMD1 MACROD1 MAD2L2 MAGEE2 MAGI3 MAN1B1 MAN2C1 MANEA MANEAL MANSC1 MAP2K5 MAP2K7
MAP3K10 MAP3K13 MAP3K7CL MAP4K3 MAPK9 MAPKAPK3 MAPT MARCHF4 MARK2P9 MASTL MAU2 MBOAT1 MCCC2 MCF2L MCM3AP MCM8 MCPH1 MCRS1 MDFI MDK MED1 MED11 MED25 MED28 MED31
MED7 MEOX1 METTL21A METTL26 METTL27 MFAP3 MFN1 MFSD2B MGAT1 MGAT2 MGAT5B MGC12916 MGC16703 MGMT MIB1 MID1 MIF4GD MIGA2 MIMS1 MIR1181 MIR1184-1 MIR1184-2 MIR1184-3 MIR302C MIR3165
MIR34C MIR3665 MIR3936HG MIR4479 MIR4634 MIR4669 MIR4783 MIR4787 MIR548AD MIR663B MIR760 MIR933 MIRLET7A1 MITF MIXL1 MKNK1 MLF1 MLLT10P1 MLLT3 MMACHC MMP11 MMP7 MOCOS MOGAT1 MOSPD2
MPI MPST MPV17L MPV17L2 MPZL3 MRE11 MRM2 MRM3 MRNIP MRPL12 MRPL2 MRPL20 MRPL39 MRPL43 MRPL46 MRPL47 MRPL55 MRPL9 MRPS11 MRPS16 MRPS18C MRPS2 MRPS23 MRPS27 MRPS7
MRRF MSL3B MT1F MT3 MTARC2 MTERF4 MTF1 MTFR1 MTFR2 MTG2 MTHFSD MTIF2 MTMR7 MTNR1B MTOR MTRR MVB12A MVD MYCBP MYCBPAP MYLK-AS1 MYO16 MYO18A MYO1D MYO3B
MYO5C MYO6 MYORG MYRIP MYZAP MZT1 N4BP2 NAA15 NAA60 NAA80 NACAD NACC1 NAT9 NATD1 NAXE NBEAL2 NBPF1 NCAPG NCK1 NDOR1 NDST4 NDUFA13 NDUFA2 NDUFA9 NDUFAF1
NDUFAF8 NDUFB9 NDUFS3 NDUFS8 NECAB1 NEK11 NEMP2 NEO1 NET1 NEURL1 NEURL1B NEURL2 NFE2 NFYA NGLY1 NHLRC1 NICN1 NICOL1 NIF3L1 NIPBL NIPSNAP3B NIT1 NKAPL NKD1 NKX3-2
NME4 NME6 NMI NMT1 NOL4 NOL8 NOP53 NOP9 NOS1AP NOVA1 NPC2 NPHP4 NR1H2 NR4A3 NRK NSL1 NSUN3 NTPCR NUDCD1 NUDT1 NUDT6 NUF2 NUP88 NUP93 NVL
OCA2 ODAPH OGDHL OGFOD1 OGFOD3 OLFML2B ORC1 OSBP2 OSCP1 OSTM1 OTUD6B OXLD1 OXSM P2RY6 P3H2 P4HB PACS2 PACSIN3 PAK1IP1 PAK6-AS1 PALD1 PAN2 PANX2 PAPOLB PARK7
PARP10 PARP16 PARPBP PASK PBX4 PBXIP1 PC PCBD2 PCDHB14 PCDHGA1 PCDHGA3 PCDHGA4 PCDHGA9 PCDHGB3 PCDHGB5 PCDHGB6 PCDHGC5 PCIF1 PCP4L1 PCSK4 PCYOX1 PDAP1 PDCD10 PDE4DIP PDE6D
PDE7A PDE8B PDK3 PEMT PEX1 PEX10 PEX11A PEX12 PEX13 PEX26 PF4V1 PFDN2 PGAP6 PGLS PHB1 PHC1 PHF2 PHF24 PHF7 PHKA1 PHOSPHO1 PHOSPHO2 PHOSPHO2-KLHL23 PHTF2 PHYHIPL
PIAS3 PIAS4 PIBF1 PIGA PIGF PIGK PIGV PIGX PIK3AP1 PIK3CD PILRB PIPOX PITPNB PITX3 PKD2L2 PKP1 PLA2G15 PLAGL2 PLCD1 PLD2 PLEK2 PLEKHA2 PLEKHH1 PLEKHM1P1 PLEKHM3
PLIN2 PLOD2 PLPPR1 PLPPR5 PLS1 PMPCA PMS1 PMS2 PNISR PNKD PNMA8A PNO1 POFUT2 POLE POLH POLQ POLR1A POLR1C POLR1H POLR2J POLR2J3 POLR2K POLR3C POLR3D POLR3F
POLRMT POP4 POP5 POU6F1 PPCS PPFIBP2 PPM1J PPM1M PPME1 PPP1R36 PPP1R3F PPP1R42 PPP2R3B PPP2R3C PPP4R3B PRCD PRDM10-DT PRDX5 PRELID1 PRELID2 PREPL PREX1 PRH1-PRR4 PRICKLE3 PRIM2
PRKAA2 PRKN PRMT5 PROK2 PROX1 PRPF38A PRPF4 PRR29 PRR5 PRRG4 PRRT4 PRSS12 PRTFDC1 PRXL2B PSMC3IP PSMC4 PSMD13 PSMD3 PSMD5 PSME1 PTCD3 PTER PTGES PTH2R PTMS
PTPDC1 PTPN18 PTPN22 PTPN23 PTRH2 PURG PUS3 PWP1 PXYLP1 PYCR1 PYGO2 QARS QRSL1 QTGAL R3HDM1 R3HDM4 RAB19 RAB1B RAB20 RAB26 RAB27A RAB27B RAB3IL1 RAB42 RAB4B
RAB4B-EGLN2 RAB5B RABGGTA RABL2A RABL2B RAD1 RAD51 RAD51AP2 RAD9A RAET1G RALBP1 RALGAPA2 RALGPS1 RAPGEF3 RAPGEF6 RASL11B RASSF3 RASSF5 RASSF6 RASSF7 RAVER1 RAVER2 RBBP4 RBIS RBM34
RBM42 RBM7 RCE1 RDM1 RELL2 RERG RETREG3 REV1 REV3L RFC2 RFWD3 RFX3 RFX7 RGS16 RHOBTB1 RHOQ RHPN1 RIC8B RIMKLA RIMOC1 RIMS1 RIMS3 RIPK2 RITA1 RMST
RNASET2 RND1 RNF138P1 RNF166 RNF181 RNF20 RNF207 RNF25 RNF32 RNF32-DT RNF43 RNGTT RNLS RNMT RNPEPL1 RNU6ATAC RO60 ROBO4 ROPN1L RPA1 RPAP3 RPF2 RPIA RPL30 RPL36AL
RPL37A RPL39L RPL7 RPP25L RPP38-DT RPP40 RPPH1 RPRM RPS25 RPS2P32 RPS5 RPS6KA5 RPSAP52 RPUSD1 RPUSD4 RRAGC RRP7A RRP7BP RSPH1 RSPH4A RSPRY1 RTP4 RTTN RUNX2 RWDD3
RWDD4 S100A3 SACK1B SAMD1 SAMD12 SAMD9 SANBR SAPCD2 SARNP SARS2 SASS6 SATB2 SAXO6 SBK1 SCG3 SCLY SCN3B SCN4B SCN5A SCO1 SDF2 SDHAP3 SDK2 SEC16A SEC24C
SEC61B SELENOF SEMA4B SEMA5B SENP1 SEPHS1 SEPTIN7P9 SERF2 SERGEF SERHL2 SERP2 SERPINA6 SERPINH1 SERTM1 SESN1 SETD3 SETDB2 SF3B6 SFT2D1 SFXN4 SGMS1 SGSM1 SH2B1 SH2D5 SHARPIN
SHC4 SHH SHISA3 SHISAL1 SHISAL2A SHPRH SIRAL1 SIRT2 SIRT5 SKA3 SLAIN1 SLBP SLC12A2 SLC12A9 SLC13A5 SLC16A10 SLC16A12 SLC16A13 SLC16A5 SLC18B1 SLC19A3 SLC22A15 SLC25A11 SLC25A14 SLC25A25
SLC25A26 SLC25A27 SLC25A39 SLC25A45 SLC25A46 SLC25A53 SLC26A6 SLC29A1 SLC2A14 SLC30A3 SLC30A6 SLC33A2 SLC35A4 SLC35B1 SLC35E1 SLC35E2B SLC38A12 SLC38A9 SLC39A1 SLC40A1 SLC41A1 SLC43A2 SLC44A1 SLC44A3 SLC46A2
SLC46A3 SLC52A2 SLC5A8 SLC66A1LP SLC66A3 SLC68A1 SLC6A4 SLC7A3 SLC7A8 SLC9A7P1 SLF1 SLFN12 SLIRP-OT1 SLITRK3 SLX4 SMG7-AS1 SMIM19 SMIM20 SMIM26 SMPD2 SMUG1 SMYD4 SNED1 SNORA16A SNORA26
SNORA31 SNORA50C SNORA6 SNORD101 SNORD27 SNORD50B SNORD54 SNORD58C SNORD76 SNRNP200 SNRNP25 SNRPD3 SNTA1 SNTG2 SNX10 SNX22 SNX32 SON SOWAHB SOWAHD SPA17 SPAG17 SPAG5 SPAG8 SPAST
SPATA12 SPATA24 SPATA32 SPATA33 SPATA4 SPATA6 SPATA7 SPCS1 SPINT2 SPMIP4 SPON1 SPP1 SPPL2B SQSTM1 SRCAP SREK1IP1 SRRD SRSF11 SSBP1 ST3GAL4 ST6GALNAC3 ST7-OT4 ST8SIA5 ST8SIA6 STAG3L4
STARD5 STEAP2 STEAP4 STIP1 STK11IP STK32C STK36 STRA13 STRADB STRBP STT3A STT3B STX18 STX4 SUGP2 SUGT1 SUGT1P1 SULT1C4 SUMO3 SUOX SUPT4H1 SUPT5H SUPT6H SURF2 SUV39H1
SUV39H2 SYCE2 SYDE2 SYF2 SYNC SYNPO2 SYT17 SYT2 SYT9 SYVN1 TACC3 TACR3 TADA2A TAF3 TAF5L TATDN1 TATDN3 TBC1D1 TBC1D22A TBC1D30 TBCC TBX20 TBXA2R TCEA3 TCEANC
TCF24 TCP1 TCP11L2 TDP1 TDRP TEAD2 TEC TECPR1 TEFM TEKT3 TESC TEX26 TFAP2E TFB1M TFB2M TGFA THAP10 THAP4 THAP7-AS1 THAP8 THBS4 THOC1 THOC5 THOC7 THRB
THSD1P1 THYN1 TIGD3 TIGD4 TIGD6 TIMM17A TIMM29 TIMM8B TINAGL1 TIRAP TLE2 TM6SF1 TM9SF1 TMCC2 TMCO1 TMCO4 TMED4 TMED8 TMEM107 TMEM117 TMEM121B TMEM128 TMEM130 TMEM132E-DT TMEM143
TMEM145 TMEM147 TMEM150A TMEM171 TMEM203 TMEM205 TMEM208 TMEM215 TMEM221 TMEM240 TMEM243 TMEM25 TMEM250 TMEM253 TMEM272 TMEM39B TMEM44 TMEM45A TMEM50A TMEM52 TMEM53 TMEM54 TMEM67 TMEM8B TMEM9B
TMPPE TMT1A TMTC2 TMTC3 TMUB2 TNFRSF14 TNFRSF1B TNFSF12 TNFSF12-TNFSF13 TNK1 TNRC6B TOB2P1 TOLLIP TOMM20L TOMM70 TONSL TOX4 TP53INP1 TP53INP2 TPGS1 TPPP3 TRAK2 TRAPPC11 TRAPPC13 TRAPPC2B
TRAPPC2L TRAPPC8 TRERF1 TRIAP1 TRIL TRIM14 TRIM25 TRIM45 TRIM47 TRIM61 TRIOBP TRMT13 TRMT6 TRMT61A TRPC5 TSC2 TSEN34 TSG101 TSPAN33 TSPAN7 TSR3 TSTD2 TTC13 TTC23L TTC27
TTC29 TTC38 TTI2 TTLL13 TTLL5 TTPA TUBA8 TUBE1 TUT4 TWNK TXLNB TYK2 TYW3 U2SURP UBA7 UBE2D4 UBE2Q2P2 UBL5 UBR7 UBXN2A UBXN8 UCP1 UEVLD UFD1 UFL1
UFSP1 ULBP2 UNC45A UPK3A UPP1 UQCR10 UQCR11 UQCRC2 URB1 URGCP USE1 USP18 USP2 USP35 USP4 USP46 USP49 USP51 UTP25 VAV3 VCF1 VGLL2 VIRMA VMP1 VPS11
VPS13B VPS26B VPS28 VPS33A VPS50 VPS53 VRK3 VSIR VSTM2L VSTM5 VTI1A VTRNA2-1 VWA3B WARS2 WASF1 WBP2NL WDFY3 WDR31 WDR45 WDR5 WDR54 WDR73 WDR90 WHAMMP3 WNT9A
WSB2 XAB2 XK XRCC5 YIPF1 YIPF2 YIPF3 YJU2 YPEL3 YRDC ZBBX ZBED3 ZBTB20 ZBTB45 ZBTB8B ZCCHC17 ZCCHC9 ZDHHC16 ZDHHC22 ZDHHC23 ZDHHC3 ZDHHC5 ZDHHC6 ZDHHC8BP ZFAT
ZFP28 ZFP3 ZFP37 ZFP69 ZFP69B ZFPL1 ZFTA ZFYVE9 ZIK1 ZKSCAN2 ZMAT1 ZMIZ2 ZMYND10 ZNF112 ZNF141 ZNF142 ZNF174 ZNF18 ZNF217 ZNF223 ZNF252P-AS1 ZNF286A ZNF286B ZNF296 ZNF302
ZNF321P ZNF333 ZNF33B ZNF354C ZNF382 ZNF391 ZNF420 ZNF432 ZNF440 ZNF444 ZNF451 ZNF461 ZNF468 ZNF525 ZNF527 ZNF528 ZNF529 ZNF547 ZNF560 ZNF561 ZNF565 ZNF566 ZNF57 ZNF571 ZNF573
ZNF577 ZNF582 ZNF584 ZNF585B ZNF589 ZNF594 ZNF600 ZNF613 ZNF614 ZNF620 ZNF623 ZNF628 ZNF630 ZNF658 ZNF660 ZNF677 ZNF687 ZNF696 ZNF70 ZNF700 ZNF706 ZNF747 ZNF761 ZNF77 ZNF773
ZNF780B ZNF783 ZNF785 ZNF79 ZNF790 ZNF791 ZNF793 ZNF8 ZNF813 ZNF815P ZNF816 ZNF816-ZNF321P ZNF833P ZNF837 ZNF845 ZNF853 ZNF883 ZSCAN12P1 ZSCAN16 ZSCAN2 ZSCAN22 ZSWIM2 ZXDA ZZZ3

Set: H3K4me3 astrocyte hg19
